# regulation of nurse cell apoptotic process

Organism: Drosophila melanogaster
Source: Gene Ontology annotations
Aspect: biological process
Evidence codes: IMP mutant phenotype

Any process that modulates the frequency, rate or extent of nurse cell apoptotic process.

Genes annotated directly (3):
- Nup154 (Nucleoporin 154kD): involved in, IMP PMID:17410542
- spin (spinster): involved in, IMP PMID:11340170
- mdy (midway): involved in, IMP PMID:11973306

Further genes annotated to more specific terms (7):
- Atg1 (Autophagy-related 1)
- E2f1 (E2F transcription factor 1)
- slmb (supernumerary limbs)
- Pi3K59F (Phosphatidylinositol 3-kinase 59F)
- Atg13 (Autophagy-related 13)
- Bruce (BIR repeat containing ubiquitin-conjugating enzyme)
- Dp (DP transcription factor)

Identifier: GO:0045477
Parent terms: is a regulation of apoptotic process involved in development; is a regulation of reproductive process
Regulates: regulates nurse cell apoptotic process
Child terms with annotated genes: negative regulation of nurse cell apoptotic process (2); positive regulation of nurse cell apoptotic process (5)
